Transcription factor: E2F8 (E2F transcription factor 8)
Species: Homo sapiens
Database: ChEA3, Enrichr query co-occurrence library
Content: the 300 genes that most often appear with the factor in gene lists submitted for enrichment analysis

Co-occurring genes (298):
RRM2, AURKB, MKI67, TOP2A, CCNA2, CDK1, KIF11, BIRC5, DLGAP5, DTL, PBK, TPX2, ASPM, CEP55, NUF2, CCNB1, CDCA8, BUB1B, NUSAP1, MELK, NCAPG, BUB1, UBE2C, PRC1, TTK,
CDC20, KIF2C, UHRF1, KIF23, CCNB2, MCM10, CENPE, NDC80, CENPF, ANLN, HMMR, CDC6, PLK1, KIF20A, NCAPH, ASF1B, EXO1, FOXM1, KIF15, KIF4A, TK1, SHCBP1, CDCA3, LMNB1, MYBL2,
AURKA, NEK2, CDCA2, SPC25, CDCA5, MAD2L1, CDKN3, MCM7, KIF14, RAD51AP1, CKAP2L, CDC45, KNL1, KIF18B, DEPDC1, CLSPN, TRIP13, RACGAP1, HELLS, RAD51, CENPA, ESCO2, ECT2, GINS1, SPAG5,
LRIG1, GTSE1, PLK4, MCM6, TYMS, SKA1, SGO1, CCNE2, TACC3, ESPL1, MCM5, STIL, NEIL3, MCM4, ARHGAP11A, MCM3, E2F7, NCAPG2, CCNF, DEPDC1B, CDCA7, ATAD2, HJURP, HMGB2, KIFC1,
BRCA1, PIMREG, GINS2, SPC24, ERCC6L, UBE2T, CDT1, EZH2, SACK1D, SMC2, FBXO5, POLE2, SKA3, CKAP2, FANCI, CENPI, BLM, CDC25C, FEN1, SLC25A15, MRPL36, PRR11, CKS2, KNTC1, RAD54L,
CHEK1, CENPM, E2F2, KIF18A, CENPK, IQGAP3, CHAF1B, KIF22, TCF19, OIP5, POLK, FANCA, TROAP, ZWINT, WDHD1, KIF20B, CDC25A, RRM1, CDC7, KPNA2, GMNN, TICRR, CENPU, CENPN, NCAPD2,
PCLAF, PRIM1, SGO2, E2F1, H2AX, CCNE1, DSCC1, DNA2, SMC4, STMN1, CKS1B, PCNA, CIT, CENPH, CHAF1A, PKMYT1, FIGNL1, HASPIN, PTTG1, TIMELESS, BHLHE40, TMPO, FANCD2, INCENP, MTFR2,
PSRC1, WDR76, DHFR, DDIAS, ORC6, RFC4, DBF4, DIAPH3, CENPW, ZWILCH, BRCA2, MND1, PARPBP, EGR1, SPDL1, POLE, RFC3, KNSTRN, ATAD5, MIS18BP1, MASTL, POLA1, BARD1, FAM111B, MTHFD2,
RFC5, DNMT1, CXCL10, CHEK2, TIPIN, PSAT1, CDKN2C, MYB, DUT, RBL1, NASP, TRIM59, POLR1B, SKP2, MYBL1, FOS, PIF1, POLA2, WEE1, HMGB3, MMS22L, GPSM2, ZNF367, UNG, RAD54B,
CCND1, HOOK2, NDC1, FABP5P1, EME1, PHF19, GAS2L3, SAPCD2, H2AZ1, RMI2, RECQL4, NCOA3, WDR62, SLC7A5, MYC, MNS1, MCM8, DSN1, CHTF18, FAM111A, GEN1, TUBB2A, XRCC2, CXXC1, LMNB2,
CDCA4, CELSR1, DLEC1, TMEM97, H1-5, CIP2A, USP1, TRAIP, LRP8, CTPS1, DUSP6, NSD2, RNASEH2A, GINS3, POC1A, VRK1, BORA, LRR1, ANP32E, CDKN1A, THBS1, CDK2, ATF3, SLC7A11, TUBA1B,
AUNIP, CDC25B, JUN, PTP4A3, CCDC34, MIS18A, CCN1, ASNS, NCAPD3, CDCA7L, VCAN, TINAGL1, DDR2, SOAT2, TOPBP1, LGALS1, SERPINE1, CXCR4, PXDN, TFRC, FN1, RCC1, TUBB6
